Organism: Homo sapiens
Source: GTRD 20.06 (part 3 of 8)
Method: at least one ChIP-seq meta-cluster of the factor in the promoter, -1000 to +100 bp from the transcription start site

Bound genes, continued:
ENSG00000267188, RPL17-C18orf32, ENSG00000236617, LINC01273, TTYH3, AL158152.2, ENSG00000272994, OR2Q1P, ENSG00000228175, ARL14EPL, IRF2BP2, PAOX, AC013726.1, ENSG00000253882, ERCC6, ACBD3, GOLGA3, EDRF1, PDSS2, KIF25, PROS1, DCAF15, NUDT7, MIR378A, KAT6A,
RBM10, CIC, RPS18, ENSG00000262879, HNRNPLL, RND1, ENSG00000171570, SELENOM, AL451085.1, ENSG00000257564, TROAP, LINC00426, CMIP, NSMCE1, LHX9, UBC, ADCK2, GSTK1, TPTEP1, SMC1B, LOC105373418, LINC02982, ENSG00000262445, LINC01342, PDGFRA,
CRIPT, MMP14, ENSG00000260572, GLRX, GULP1, APOC3, CHD4, SMTN, DYNLT2B, FBXO28, ENSG00000282206, INTS6-AS1, COL16A1, ENSG00000278324, GMDS, AC011389.2, NUP98, ENSG00000260519, ENSG00000261761, AP002856.3, EFCAB12, DLX3, UQCR10, NIPAL2, ENSG00000253552,
FAM174B, SEC61G, AL355472.3, AAMDC, XKR6, LRRC1, ENSG00000267446, CKMT2-AS1, ENSG00000267179, TACO1, RALGAPA2, LOC100133029, RNPS1, ZNF622, ENSG00000241721, PCSK6, ALLC, RPL7AP47, AL355075.4, ADGRB3, TMEM79, LINC02772, SPIRE1, AC022146.2, ONECUT2,
NDUFB5, SIRT3, CHUK, GSN, WDTC1, ENSG00000223768, PDRG1, GNB4, SSH3, AC011511.3, ENSG00000165121, MYO1G, ENSG00000267174, SCN3B, YWHAB, LIAT1, NARS1P2, TAL1, AL357673.2, XXYLT1-AS2, TRIM37, NPW, H2BC6, HP, ZNF76,
AC145207.2, BARX2, SNAPIN, PTPRS, RPRD2, GRAMD1C, LINC02709, ADAMTS7P1, WWOX-AS2, LOC124904535, RNA5SP429, APPL1, ENO1-AS1, GGA1, ENSG00000254331, NHP2, ZFP1, ENSG00000274823, AC012676.3, BCDIN3D, SEMA6C, MEF2C-AS1, HOXD9, GAS6, SNHG21,
ENSG00000258230, ENSG00000260658, PTPRK, CDNF, ENSG00000249673, SERP2, TRPC2, H2AZ2, ITGB1BP1, ENSG00000256159, LINC00680, AC097641.2, MIR6781, ARSG, NTRK2, CASKIN2, ROR2, MRPS12, BCL2L13, KLRG1, TRAK2, MS4A13, AC084018.1, LINC01623, SHROOM1,
FBXO42, SLC6A9, ST7-AS1, MINDY1, C16orf95, AL353803.4, CHST5, SLC2A6, IRF2BP1, FABP5P3, LINC01973, KCNMA1-AS1, PHKB, PRR5, RPL23AP85, NEK2-DT, IQCC, CCP110, RPS2, PDK4, ENSG00000230438, HMCN1, CPA4, TRAM2, DTX3,
LOC100420707, TUBB4B, TSEN34, ENSG00000250384, CMC2, DLL3, H2BC5, XXYLT1, PKNOX2-DT, UBE2B, POLR1A, ENSG00000272663, ENSG00000253603, FXYD5, TRMT61A, CCDC85A, SATB2-AS1, RHOT2, RAB21, RPA1, ALKBH7, RASAL2-AS1, MAP2K5, ENSG00000262651, FGFBP2,
SHPRH, HECW2-AS1, MAP4K3-DT, CHST14, ENSG00000259984, AC105180.1, VPS53, POLR2E, PRKCI, LOC124903956, FBN2, RAB34, MIR4521, PUSL1, PURA, PLXNB2, ZAP70, ARSK, CERT1, FADS2, LINC03052, NEDD4, WASHC3, P2RX5, COX20,
BCL6B, SRPK1, AL162497.1, SLC60A1, ENSG00000272476, ENSG00000247735, GORASP1, KAT2A, LYRM1, AP001781.1, MYOM3, MAGEB1, KIF5B, STK35, UGT2B11-AS1, RYK, CDK6-AS1, AGO2, ARHGEF12, MRI1, ENSG00000259349, ENSG00000188185, HMGCL, MANBAL, LYPD3,
NEUROG2-AS1, ENSG00000227755, PGAM1, MLC1, ENSG00000263020, OGFOD3, ENSG00000249096, TOR1B, TIMM13, CDC7, TCTA, LPCAT1, FMR1NB, VTI1A, TNFRSF10B, ENSG00000267475, ENSG00000226644, USP50, AC097358.2, STAG3L3, PERM1, LHFPL5, BBLN, TRIM11, MRPS30-DT,
DNAJB4, PDAP1, PINLYP, SYDE1, NBPF1, DDR1, SPRED2, BHLHA15, DIS3L2, ICMT, COL15A1, PRSS16, ZDHHC16, HTD2, NUDT4, AL157400.3, MRPL21, RFC5, EHMT1, ENSG00000176222, AP001625.2, ARID5A, STK10, ENSG00000262633, DNMT3B,
NKG7, DNAH17, EFCAB14, SCUBE1, SACK1A, TRIP12, AC007728.3, MIR4322, DDX20, GPR6, UBP1, RC3H1-DT, GFUS, CA11, EHD4, SUB1, INHBC, ZNF592, GMNN, NDUFB10, RNF217, VHL, PSMD7, XYLT2, DEF8,
RDH13, GTF2H2C, AC027682.6, ENSG00000251301, ARHGEF26-AS1, AC009133.4, AC007996.1, ENSG00000249819, AL121988.1, WDR1, IGSF8, ENSG00000278020, B9D1, SOCS2-AS1, ENSG00000238048, ENSG00000261553, ENSG00000224647, TRIM32, RAB31, PVT1, TPGS2, FUBP1, ADCY10, LINC02870, GCLM,
MYCL, RN7SL784P, CEP152, TUBGCP2, YTHDF3P1, CHMP4B, CST3, TBC1D9, MIR300, ACBD7, NID1, ENSG00000229539, SPAG4, OLFML2A, ENSG00000223503, TRBV24-1, LGALS3BP, PCGEM1, NDUFB8, ZFP28, RPS24, AL136181.1, NAA40, CCR1, TNFSF14,
RFESD, AK3P3, COL9A1, NMT1, IFNAR1, AKR1C4, AL049597.2, UBE3C, ALG1L9P, PEX26, AHI1, CCNB1IP1, ENSG00000215734, RDH14, SNHG8, DCTPP1, SLC38A8, ENSG00000259316, LEPROT, RIPOR1, SYT11, SOCS1, RAD52, AC010223.1, MIR3190,
ETHE1, MBD3L1, SAFB2, KLHL6, TSG101, ENSG00000259788, WIPF2, LRFN4, HOMER2, ZNF181, RPS27, IPO9, STK36, AC098828.2, PRMT5-DT, SNORD1A, XRCC1, ADAMTS18, SMN2, ASAP3, ENSG00000111780, IRF9, LAIR1, EFCAB6, UCHL3,
TLCD4-RWDD3, ENSG00000224579, UBXN2A, ENSG00000238063, FAM227B, ENSG00000253666, APPL2, MIR3154, LRRC34, CD74, ENSG00000235763, ENSG00000283117, WDR33, MOSPD3, HOXA13, UBE2S, TMEM150C, KDM4A, EDF1, FOXK2, RRS1, DLX1, SLC12A5, CNBP, ENSG00000237978,
MPP2, ENSG00000283352, CPA3, NETO2, EIF2S1, CDK17, CRIP1, NIFKP2, TTBK1, AL121906.1, FBLIM1, SULT1A2, PDZD11, ERMAP, LCK, CIMIP6, COX15, AC087501.3, EIF2D, METTL13, ZNF713, BEAN1, ATP6V1H, ABALON, MIR3661,
ATF6-DT, SAXO3, RNVU1-21, ENY2, ENSG00000267146, EPC1-AS1, CCNT1, ZDHHC8, MTNAP1P1, CDK19, ENSG00000237021, GOLT1A, ZMAT3, SRSF9, CCDC124, CORO6, EPHB6, GIGYF2, TMEM267, KCNIP2, RPS4X, ORC1, STAG3L5P, KTN1, PAIP1,
GTF2F1, ENSG00000249359, SIRAL2, ABCC3, AL353747.2, ZNF598, OTOGL, NSUN3, UBE2D1, ADAMTS6, CD86, HADHA, LINC01359, ENSG00000255400, ENSG00000184414, ENSG00000238132, UGT2B7, LOC101927557, UQCRFS1-DT, CD8A, GPR137, LINC01619, ENSG00000186369, LINC02522, RGS9BP,
AL513314.1, AC007834.1, KCTD17, MRPL48, ENSG00000267477, AK3, AC021188.1, ENSG00000247199, CIMAP1C, SOX14, ENSG00000257341, AC004054.1, ZDHHC1, CTBS, OR7E14P, CCM2, PRELID3A, ENSG00000279048, UGT2B4, TXNDC8, RMND5B, TMEM59, ENSG00000283253, DCAF8, ITPRIPL1,
LSM7, TMEM126B, NUTF2, PGGHG, EIF2S2, NUDT19, LIN7B, PPL, ENSG00000151067, NEURL2, MIR210, TCERG1, COASY, IRX6, LRRC8A, AEBP2, NDUFB7, ENSG00000264488, PLCB4, LOXL3, SLC17A2, AC096536.2, MANBA, KRT10, MIEF1,
TOE1, DOCK9, ABHD16B, APRT, SLC5A6, YARS1, ZNF892, ENSG00000267986, FBXW9, TK2, AC006299.1, TANC1, PRAG1, SPIDR, MUC12-AS1, ALG10B, ISG20, LOC124903931, TRMO, CAMKK1, ENSG00000228782, USP39, LINC01503, PSD2-AS1, ENSG00000269921,
EEF1G, AC103740.2, AC004223.2, XIAP, AC008522.1, LMTK3, AREL1, ENSG00000277524, PER2, STK24, STARD7, CREG1, SNORD46, ENSG00000226900, ENSG00000255136, LOC375196, PMP22, RCBTB2, LINC01504, CCNO-DT, OTUB2, DQX1, ADAM30, FAM174A, RAE1,
HOXB5, PCBP1-AS1, CCT8, HMGB1, RCC1, DIP2C, N4BP2L2, ZNF658, ACOX1, C17orf107, ENSG00000277830, ENSG00000259424, WDR54, NCAPD3, AL672277.1, LINC02642, NEK3, LRRC23, AL590302.1, FEZ2, DDX27, HIGD2A, SH2D6, C3orf70, MIR4300HG,
HMGCS1, BCAP29, ENSG00000225039, ENSG00000237263, GSPT1, PPP3CA, ENSG00000259703, ZNF616, ENSG00000283332, DUSP1, RRAS2, LRIG1, DMD, ENSG00000268510, ENSG00000188223, COPS3, RNA5SP221, GALNT18-AS1, TMEM242, RGS20, C11orf24, HIPK1, RABGAP1, FAM120B, CYSLTR2,
APOBEC3C, ENSG00000231294, AC007249.1, ZBTB7B, AC017083.1, SEPTIN7P13, MICB, ENSG00000239995, SH2B1, ZNF321P, GKAP1, HLA-J, RPL37A, PTDSS1, PITX1, LNX1-AS2, ZNF615, OTX1, ARL14EPP1, YPEL2, SLC13A3, ENSG00000279590, ZNF487, DCAF1, B4GALT5,
AJ009632.2, LINC01038, MBNL2, ANKRD17-DT, USP15, GM2A, PADI4, ENSG00000254735, CLHC1, LINC01426, FYN, POMK, SYNM, AC004528.2, ATP9A, GTF2H4, SLC4A11, ISLR2, ENSG00000203546, ABHD4, WDSUB1, PAFAH2, FAM186A, NIFK, NPC1L1,
SLC12A5-AS1, RAD51D, PSMG2, MAMSTR, TPMT, ENSG00000259665, F2, SPG11, GSTM2, ENSG00000281571, CYP2R1, AC073957.1, DDX10, SPIN4, MMP26, TRIM13, CAMKMT, RNU5F-7P, IFI44, LINC01143, SLC25A48, ZBTB42, TRABD2B, BBS9, MOB1A,
FAM114A2, SNHG12, LINC02983, GRIK4, SLC41A3-AS1, IYD, ENSG00000179899, ADSS1, CWC22, ENSG00000231147, ABCG1, FADS3, SNRPF, ATP13A3, UFL1, ENSG00000260874, HK1, LSMEM1, PLEKHA1, ENSG00000255339, CLIP4, PMM1, HSD3B7, LINC02987, NAALADL1,
TREML1, STX4, DSCR9, KLHL38, SLC35A2, MOSPD1, TXN2, TRIM38, LOC388282, SUPT6H, JAGN1, CXXC1, TMX4, ENSG00000257135, FAM240A, ANKRD29, ABLIM2, AC004156.1, EFTUD2, ENSG00000231471, RTN1, MCUB, LOC101927847, NRN1L, DNAJC17,
TPO, CASP9, TICAM1, ENSG00000230530, AC108751.4, POLR1C, MIR193BHG, PPM1M, P4HB, RSBN1, GPR158, PLEKHG4, ASF1A, TRAPPC10, LOC107985020, TRIM2, ENSG00000266364, PMS2P4, RNF113A, MIB1, MZF1, AC211476.2, DHX57, SMARCD1, MTHFD1,
H2BC3, CASP4, AL022328.1, EPHA2, CPAP, AL049796.1, ENSG00000279489, ACTR2, ENSG00000261092, DPYSL3, WHR1, NRG1, YJU2, GRB10, KRABD4, ENSG00000263307, RPS16P2, SMYD3, GFAP, SERTAD2, AC112219.2, TCP11L1, RNU1-108P, SNX7, LRGUK,
BCL7A, SCAF8, EYA3, KIAA0232, MRPL57, UTP4, AHCYL1, ENSG00000253720, GALM, MED8, ENSG00000237436, SQOR, RPS6, TTC28-AS1, ACSM1, ZNF582, MFSD1, RN7SL268P, ALDH7A1, SYNE4, ARMC1, AC133919.2, ADRM1, LINC02280, NANS,
QPCTL, MGLL, ETFA, ARHGAP22, AC009955.2, MIR3678, DCTN6-DT, LINC01336, ITGA6, LINC01168, PDE7B-AS1, GATA4, CRTC1, VCF2, RARA, LOC101927687, ATP9B, AC073314.1, INKA2-AS1, IL32, CEBPB, HMGXB4, MTF2, GRIK1-AS3, ZNF397,
AC015813.4, STX19, RPL5P5, TSNAXIP1, ENSG00000279283, CNOT7, SNX33, SLC22A31, GLRX3, ENSG00000274949, MIR4729, ENSG00000251445, RAVER2, ENSG00000279504, PCDHGB2, MCM10, LRWD1, CENPU, LINC01587, RNVU1-27, WRAP73, RAP1GAP2-AS1, TNS2-AS1, AP2B1, FGGY,
NDUFS3, ARHGDIA, RPAP3, ENSG00000258044, ENSG00000279444, GTF2H3, STT3A, STX12, CYP2U1, LINC02008, KIF26B, CD63, PGM2L1, AL592166.1, ENSG00000282199, IFT172, APP, NT5DC1, MIP, FZD10-AS1, LINC01399, RBM18, MIR3976HG, TENM3, ENSG00000256377,
ENSG00000259957, ENSG00000267858, IL27, ZNF814, HAMP, TMEM114, LINC00886, HIF3A, CD44, LUZP1, RAET1K, ZNF512B, TRAF3, PIK3C2A, ZKSCAN8, NISCH, TCTN1, ZNF624, ADGRA3P1, NECAP2, GALK1, ST6GALNAC4, AL365295.1, TIRAP, LINC02733,
PTER, PFKFB3-AS1, APTR, SPMIP8, ENSG00000229007, PREP, LOC105379342, NRP2, OCLN, GH1, TCOF1, LYPLAL1, SAFB, AC068025.1, ENSG00000267144, ST3GAL2, AC067930.1, GLIPR1L1, SCYL3, PPP1R35-AS1, DNAH10, ENSG00000245552, GOSR1, DPY19L3-DT, AC007923.4,
HNMT, SDK2, CA2, FBXW2, CCDC157, CCDC71L, ENSG00000173366, SHFL, MICOS10-DT, BCO1, PAF1, PIGH, ENSG00000260914, SEC22A, NLRC5, IFNAR2-IL10RB, ZDHHC12, RAPGEF1, AOX2P, RNASEK-C17orf49, SERTAD3, MAGEB6, FZD6, USP5, C8orf58,
ENSG00000268364, FGD5P1, ENSG00000214646, WDR90, PTBP3, ZNF778, NAAA, MKI67, HP1BP3, CDC42EP2, PIGX, APP-DT, ENHO, MCEMP1, HSD17B1-AS1, ZCCHC2, INPP4B, JARID2-AS1, TRBV7-3, NCSTN, PPIG, AC067930.3, LMNTD2, ZNF530, KRTAP5-7,
AC096992.2, TSPAN32, GDF6, SHOX2, LINC02249, ARRDC3-AS1, SYNPO, LINC01820, PLOD2, Z98752.4, SLC2A3, SAT2, ENSG00000261732, TRGV1, CASTOR3P, CTPS2, KIAA1671-AS1, ENSG00000231292, TSPAN5, ENSG00000255507, LRFN5, ENSG00000215464, ENSG00000226389, CYB561D1, SNX32,
ENSG00000256100, NADK2, ABCC4, BAZ1A, EIF3G, TMEM37, ZNF761, IBA57, TTC21B, OSBPL6, POLR3F, IL18RAP, TRIM67, LINC02174, SSBP2, HRG, PPP1CB, ENSG00000236869, USH1C, TRIM16, IKBKB, MIR5091, ENSG00000255730, GUCY1B1, PRR4,
FITM2, RN7SL443P, SLC22A4, ENSG00000279164, VNN3P, SMARCAL1, MRPS10, MIR3185, NTRK1, ENSG00000236858, PSMD7-DT, SAMSN1, ENSG00000250330, CYP7A1, SLC25A30, LINC02139, DOC2B, TCEA1, ENSG00000264093, DSN1, ZNF728, ADGRL2, DLGAP4, PLAUR, ZBTB33,
ENSG00000258657, ENSG00000227817, TARDBP, TCN1, GAS1RR, BATF3, GRN, PRKCE, AGO4, RRP7BP, UBA5, ZDHHC17, BAZ1B, ZNF182, MED9, PPARGC1B, DNAJB5-DT, ZNF420, ENSG00000266153, RAB3GAP1, ENSG00000232874, PLXNA2, BACE1, PAX9, SNORD118,
ENSG00000273432, MBD2, MIR145, ENSG00000230400, PPIB, COPS9, PTMS, THAP8, DYNLRB2, TBK1, TZMP1, AC022973.4, ENSG00000283189, NFIB, ENSG00000280040, DHRS7B, LINC02026, NKX2-1, ENSG00000236255, LCT-AS1, FLYWCH1, LINC00365, ENSG00000256164, AC128709.3, PMVK,
PEX6, PHYHIPL, H2BC9, DHRS4L2, CAD, ENSG00000260571, ENSG00000276991, PHF10, DMRTC2, ENSG00000261215, SCG5, TNRC6A, FANCA, SLC4A7, TECR, AL033528.2, MTCH2, CDH22, PACRG-AS1, LOC646012, PRSS41, ATP6V1F, DNAH1, TTC13, AP001180.4,
ENSG00000239828, BUB3, SDR42E1, AC009061.1, GALK2, CCDC126, FRMD7, KLF7, ALMS1P1, VLDLR-AS1, ENSG00000197536, AL122008.1, CDK5, ENSG00000187812, AC239800.2, ZSWIM1, ACTN3, PPP2R3B, TMED10, ENSG00000266149, ACOX3, HIVEP2, ENSG00000267416, SLC38A10, MIR208A,
AL109954.2, ENSG00000279243, ENSG00000234076, AL355472.2, SEL1L, AKR1D1, CMTM7, PHLDA3, WARS2-AS1, LINC01159, LRCH1, AC021491.3, DDX56, AC087623.2, GNG5, FANK1-AS1, DPP4, TAF6L, ISG20L2, ENSG00000224611, KDM6B, ZNF823, CEACAM16-AS1, ZBTB7A, PSCA,
PTBP2, AC110285.6, ENSG00000258033, GLUD1, MED12, DNAJC16, METTL14-DT, MEFV, SNORD104, CDC42SE1, EIF3K, PTGS2, DIAPH3, PRKCZ, HPSE, DNAH3, URB2, CLMN, CHST3, L3MBTL4, LDAH, SYTL1, MASP2, ZNF426, POLK,
GMPPA, HPD, PIP5K1C, ENSG00000234262, MIR7854, UBA1, LAMTOR3, CAPN14, ENSG00000251298, PCBD2, ENSG00000248121, TDRD6, CPSF4, AQP7, FAABTP, AL355075.3, HDDC2, AC009950.1, PAFAH1B1, NOVA1-DT, SORL1-AS1, PSMC1, LINC00485, MT-TS1, S100A11,
CPD, RGS10, NPS, AC074050.2, RNU7-161P, SHC2, UBA6-DT, SEC14L5, RN7SL736P, BID, QRSL1, AC135782.3, EID2B, IFIT2, CDKN3, MED21, ENSG00000279655, CNOT8, ENSG00000214908, HERC3, EIF3H, PRKG1-AS1, CASP6, KPNB1-DT, TPM3P9,
NWD1, HDAC2, CHD2, CGB2, NOLC1, ENSG00000255835, WNT5A-AS1, LCDR, S1PR4, CIR1P3, ENSG00000224043, H2AC10P, TENT5B, SEC24A, H2AC15, ACOT11, CDYL-AS1, MORC2, CEP83, GTPBP8, SRRM5, SP100, RASIP1, LOC124902923, RNF208,
RPP21, TOM1L1, TTC19, PEX13, ZNF511-PRAP1, ARHGAP24, USE1, COQ7, NBEA, ENSG00000227438, CLPSL1, TRBV27, PRAME-AS, ENSG00000232909, CFAP36, NT5E, TPD52L2, WASHC2C, AF111169.3, ZNF37A, SAP30, ENSG00000253535, FBXO31, C21orf58, TNRC18,
ADCY10P1, ENSG00000226954, PIGC, ENSG00000259080, BLMH, CDCA7L, HIST1H3C, ENSG00000235151, SHTN1, PCID2, ZNF362, CEP135, MTX3, AL353803.5, TRIP10, MIR3659HG, RPH3A, ANP32A, NLRP6, PAIP2, LOC105372253, GLTP, FERMT3, CIRSR, ZNF835,
FRMD6-AS1, LINC02166, TSSK5P, FBXL13, GPBP1, BTN3A2, BCL9, APBB1, PPM1H, ENSG00000263017, SNX24, POLR3H, ENSG00000253981, CHD3, TSC22D2, SYN1, ZNF503-AS2, SCO2, REL-DT, PNPT1, LOC124902769, ISCA1, DNAH14, ILKAP, RPGR,
MKRN2, SLC12A8, ARHGEF2-AS2, ZNF257, CSAG1, AHCY, PCGF2, ZNF878, LOC101929488, RHPN1-AS1, MIR620, DBX1, PPEF1, AKAP9, C1QBP, METTL21A, NUP62CL, NT5C3A, ENSG00000267261, TNFRSF1A, MVB12A, FOXN2, ENSG00000213440, CCDC141, SNTA1,
UNK, MXI1, SPINK4, MANEA, GJC1, ZNF738, VAMP3, ENSG00000253582, ENSG00000180172, BPIFB2, IL1R1, HRC, DCTN2, FGF11, LHB, THAP4, SMDT1, ACKR3, ENSG00000237092, BLOC1S2, CD6, AL139807.1, NUCKS1, MRPL37, UCA1,
MIR4453HG, TMEM39B, ANKRD55-AS1, SLC38A12, LINC02093, DOCK4, PDS5A, LINC02723, CCDC88A, PLA2G4C, CSMD1, IFT22, AF064858.3, CDC42BPB, ENSG00000259867, SYN3, YEATS4, KLF1, ADAMTSL5, LOC105375344, MNS1, STIMATE-MUSTN1, GMIP, GTPBP3, AL109614.1,
MAX, MMRN2, POLR3K, ENSG00000254860, CACNA2D2, DHX34, LRATD1, ENSG00000279322, C19orf84, TMEM273, IL4R, ENSG00000255727, Z98884.1, UBAC2, PSKH1, PDYN-AS1, TRAT1, ZNF302, DRC9, AF279873.3, AMDHD1, LOC101928893, SOCS3-DT, ENSG00000238266, MTNAP1,
ZNF25-DT, TRIB1, HDAC1, LRRC37A17P, FCMR, MDM4, DDX31, LOC780529, AC145285.3, ZFYVE27, IMPDH1, SYT17, ENSG00000213904, MOAP1, AL157904.1, CATIP-AS1, PSMC2, APOC1, Z97192.3, ENSG00000177738, ENSG00000260657, TTC38, POLL, NECAB3, ENSG00000259632,
GLRA1, NICN1, NKILA, LINC02897, C18orf32, E2F5, MRPS21, AL355803.1, ATF3, CNOT4P1, SLC35F5, CLDN16, AC097532.2, USP20, ENSG00000279631, CENPQ, MTDHP3, ENSG00000187695, AL513324.1, GUSB, GNAZ, SNRPD2, ZNF280B, RCL1, ENSG00000249189,
RN7SKP260, ENSG00000229931, CCDC14, PIEZO1, AMT, C17orf58, TBC1D32, RAB29, MESTIT1, ARL16, ENSG00000253549, VDAC2, C7orf25, TJP2, MIR4449, ZNF10, AC005332.1, KRTAP3-1, ANKS1A, SNORD66, SERPIND1, RPH3AL, MIDEAS-AS1, CCT4, EDDM13,
CTNNA1, SETD3, FBXL20, ENSG00000264193, AC080013.5, SAMD9L, EVC, ENSG00000260742, RPS6KA1, ZNF485, AC140725.1, OGA, SNW1, ARG1, TRAV13-2, ENSG00000225978, AC027277.2, NTF3, STOX2, TFG, STARD13, ENSG00000253111, COMMD6, PRRX2, RGS14,
NIM1K, ENSG00000258376, ULK1, MIR933, STEAP4, PLEKHA8P1, TRGVB, TMX2-CTNND1, ZNF417, EXOC8, DTX1, ENSG00000258748, ZBTB1, ENSG00000274605, TMED3, OTUD7B, NGEF, AL136115.1, ENSG00000266959, ENSG00000249846, SNX10, MIR1205, LINC00929, DNAAF4-CCPG1, TSEN15,
SYNE1, API5, ENSG00000273184, AC005703.1, CYB5R2, PPTC7, TRGV2, ENSG00000236200, WFDC2, GRAMD1B, RPL36A-HNRNPH2, PIGO-AS1, AL161729.2, Z93930.2, ZNRF3, TM4SF1-AS1, ETFB, CUTA, ENSG00000257520, CD300C, ABTB2, MATN1-AS1, ACAT2, CEBPA, SPNS3,
AIPL1, RBX1, JMJD1C, TMEM214, HOXA1, SBNO2, RNA5S17, PDXP-DT, UQCC2, TFAP2C, AC117498.1, ATP11A, SPATA17, ENSG00000261202, P3H1, PLB1, RN7SL36P, AIFM2, PTGES3, AMPH, ENSG00000271099, WDR75, DDB1, MCM5, TLX1,
BCAS2, TUB, ENSG00000267519, RIGI, ENSG00000214369, AC010547.2, ULK2, C12orf42, SCIRT, ENSG00000268400, ZBTB32, PSMA4, ENSG00000248925, FAM120C, PIK3CD, MAPK8IP2, PKP1, AL445123.1, ORMDL1, CCL22, ECHDC2, ENSG00000266969, PABPC1, TOMM34, ITGA2,
SFR1, SMAD3, BTN2A1, DHTKD1, SLC26A11, MGAT5B, AC105219.2, MED14, RNF181, METTL2A, RNU1-125P, CDV3, TRBV25-1, UFC1, ARFIP1, LLGL1, ENSG00000279757, EPB41, ENSG00000228201, SLFN5, AC027279.2, SYTL3, KIAA1586, AC012507.3, RPL8,
PWWP2B, SNORA3A, MRM1, BRI3, RNU6-693P, CSTB, AC092068.1, ENSG00000254497, ENSG00000250488, ENSG00000226242, MIR203B, SDHAP1, WDR86-AS1, ENSG00000272086, RNVU1-4, HAUS1, YKT6, AC004706.1, PCNX2, ABCG5, ZNF433, CD302, NR4A2, KRTDAP, AC025465.1,
FAM78A, MIMT1, PLCD3, AC131238.1, USP10, PIGV, PEX2, ITFG1, ARPIN-AP3S2, FGFR3, BLM, PPCDC, BX284668.6, LOC105370047, MTX2, Z97205.2, TLE3, AC090912.1, ENSG00000231942, PGBD2, THOC6, EPS15, DBIL5P, DMTF1, RPL23P8,
NAPRT, TRAV9-2, DCAKD, FAM157A, ZNF764, RUVBL2, ARMC8, GDAP2, MLLT1, ENSG00000228007, VAMP4, ENSG00000267778, APCDD1, LTBP3, LPGAT1-AS1, FMN1, CDK4, KLHDC2, ZSCAN12, ITGB8, GBA1LP, ENSG00000182912, TRAIP, HSPA8, PURPL,
PODNL1, EDEM1, KRT224P, SULT2B1, FBXL22, ALKAL1, NME1-NME2, GTF2F2, SH2B2, RRAS, CHDH, FOSL2-AS1, ENSG00000266117, MRPL53, N4BP1, LRRC42, SLC26A6, MED11, COPG1, LOX, GABRE, NTPCR, NEK2, PLAU, SH3BP4,
ARHGEF26, SEC24C, CREBRF, SELENOO, SLC12A2-DT, ENSG00000268049, LOC645967, MINDY2-DT, FAM78B, ENSG00000255401, ENSG00000260281, MON1A, MIF, ENSG00000233509, MAP3K19, MIR4276, AC073842.2, RIDA, DNAJC11, SSC4D, CCDC122, TNFAIP1, KRT18P64, ENSG00000250264, UHMK1,
SREK1, ENSG00000229862, CPT1A, CPLX1, DNAAF4, RN7SL813P, SUPT7L, EMC9, COPE, ANKRD19P, ENSG00000250629, ENSG00000267278, AC104506.1, AC127521.1, SEC62, IRX4, ERI3, GRK3, WDR20, ENSG00000271888, PIERCE2, MIR548AU, LOC124902280, ABRAXAS1, BDNF,
SRRT, SLC38A1, CEP250, ENSG00000262302, AP002358.1, DNAJB5, LSM4, ENSG00000244301, ACACA, AC136475.5, RNF19A, H2BC13, NDUFB11, MIR3131, TOR3A, PXYLP1, TTLL1, SLC6A4, FDXR, GYPE, MT-CO2, BDKRB1, ENSG00000271414, LOC101927993, CADM1,
RALY, AC087239.1, PSMG3, ENSG00000182109, UBALD1, RNU6-1333P, IGSF11, NLRP12, SEC14L1, ENSG00000164616, EDRF1-DT, BMS1P4, CTNND2, DET1, ARAP2-AS1, EMC10, BAG4, SLC20A1, ZNF416, TMEM108, IFITM3, EMX2, JPH2, EXOSC1, MIR518A2,
LIMD1, CFLAR, RNU6-293P, ACVR1B, ENSG00000257052, ENSG00000281039, LIN7C, FAM8A1, CYTOR, AHSA2P, APLF, WWC2, ACKR1, CES5A, SLC9D1, RNU6-781P, NEU1, TNFRSF10A-DT, SENP1, XPR1, SAP25, INTS2, LOC100421468, POPDC1-AS1, CASTOR1,
TOX2, LDC1P, KIAA0930, PXDC1, AL158211.3, TRUB1, EEF1A2, NFE2, PRLR, ENSG00000229559, ME3, TYK2, AC022511.1, LRRC74B, NUDC, C3orf38, RPL27, ENSG00000267333, IGHV8-51-1, TP73, PCM1, TEPSIN, FAF2, CSGALNACT2-DT, AC011363.1,
AP000894.3, SNORA9, COMTD1, SWT1, NAPB, AC134682.1, LRRC46, RAPGEF2, FAAP20, TMEM201, COX6C, INPP5F, CCDC78, ENSG00000271418, ENSG00000224897, ENSG00000230658, NAPA, AC113615.1, ENSG00000230310, TXNDC12, TM7SF2, TASOR2, THBS3, UPK3A, HPS6,
CCDC91, ATP6AP2, AC051619.8, ENDOG, METRNL, PDZK1IP1, GNB5, IFRD2, TSTD3, ENSG00000278334, RAI14, XPOTP1, TBC1D24, DDX10P2, LINC00652, CDC50A, AC104113.1, NYAP1, RPS26, FAM20B, RNVU1-28, PPT2, WDR86, CLGN, HCCS-DT,
FASTKD3, DUSP10, AC007656.2, ORC5, RPSAP46, ZNF527, MXD1, STRIP2, SP110, CHAC1, DNTTIP2, KMT5C, OIP5, MRPL19, PEAK1, PRADX, RPL36AP49, HMGN3-AS1, AL691482.3, SCUBE1-AS1, ENSG00000227706, PHYHD1, PACC1, ANKRD20A18P, INVS,
TRMT6, GLUD1P3, DNAJB11, SMIM12, ZNF423, CIB4, EGOT, KRTAP9-6, CALB2, ENSG00000231154, RARS1, LINC02331, LNC-RHL1, ENSG00000266013, FAM234B, ST18, METTL3, ENSG00000277397, CCDC57, MIR3667HG, NBPF25P, TMEM60, AC096745.2, ENSG00000232445, TENT5C,
RAP2C, ENSG00000251537, ZNF700, SEMA5B, GASK1B-AS1, TCEANC2, ENSG00000240063, MAP1LC3B2, ZSCAN9, CCDC88C-DT, NUP210, SLK, PRODH2, ZSCAN31, SEL1L2, SLC37A4, PINK1, JMJD6, ENSG00000270332, C6orf47, ENSG00000237054, RNF169, FAM3B, PAH, ENSG00000255326,
ENSG00000277072, C1orf50, LINC01972, SMARCA4, KIAA1671, EPAS1, SENP7, USP34-DT, LINC01730, ATF4, LOC100129434, BDP1, ENTPD4, HBZP1, ITPRID2, ENSG00000259827, LTAP1, ZNF107, SHLD2, ZNF75D, ITM2C, AC026691.1, PRAME, AC005342.1, ARMCX4,
NACC1, SPEN, CLIC1, LOC124901449, AC044839.2, RHOBTB3, AJ003147.1, FMC1, GBX2, CDK18, CCDC167, NKPD1, NUBP1, RBM14, ARAP3, ZNF516-AS1, DKFZP434A062, MOB3A, AC112236.2, PDZK1, ARMCX2, PSME2P3, LAT, IFI27L1, SUGT1P4-STRA6LP-CCDC180,
ZFP3-DT, ENSG00000248626, LINC01011, ENSG00000283577, AL034376.2, TESC, GRK6, ADORA2A-AS1, ENSG00000279886, MVB12B, ALG11, ENSG00000228709, SLC36A1, ENSG00000273217, RHOBTB2, RPS27L, TJAP1, MATK, RNASEH2A, LOC124904522, SELPLG, MAP2K5-DT, VTA1, SGIP1, TM4SF19-AS1,
ENSG00000269580, LCN12, UST, EBI3, B4GALNT1, WRN, UBE2L5, AC068418.1, TOMM5, MAP7, ZNF395, EIF4EBP3, LPAR6, MMS22L, ZNF765, PRCP, ENSG00000279591, DOCK6, MPO, ANKRD54, MKKS, ANKRD34B, LOC101928053, KAT14, BTG1,
ENSG00000224086, DDX41, ENSG00000237517, ENSG00000259474, ATP5PF, RNU5A-1, PTPN14, HLA-DPA1, TTC39B, AC011484.1, ENSG00000223282, IGHV1-14, ZNF818P, BMS1P4-AGAP5, SPATS2L, MIR1302-3, NFATC2IP, ANKRD23, KIF26A, LINC01251, RPL10P9, TXLNG, RNU6-784P, SPATA4, RABL2B,
AXIN1, ENSG00000204053, C4orf33, NAP1L2, ABR, SLC51A, ADGRB2, ABCE1, PTPN18, NKAPP1, SFI1, USP13, S100B, RPL18P11, CBX3P2, AC015917.2, CNIH2, ENSG00000226133, MCRS1, AL139424.1, STK17B, DMWD, AC096577.1, ENSG00000229386, HELZ,
RABIF, TMEM191A, MCPH1, TM2D3, ENSG00000234336, RGMB, PHLDB3, ENSG00000277112, ENSG00000253258, TRPT1, RAPGEFL1, JAM2, SMC5, AZIN1, ENSG00000270411, ENSG00000229273, LINC02090, ENSG00000230555, MRPL32, ENSG00000215447, DYNLL2, SLC31A1, LRRC4B, ZNF492, PPP1R9A,
ENSG00000225981, MPP1, PRKAR1B-AS2, HLA-F-AS1, DHRS4L1, ENSG00000259347, TTF2, ARHGEF1, ENSG00000268173, CSNK2B, KXD1, ENSG00000269859, ARPC1A, SEC24D, MGST3, CRCP, TMEM128, ENSG00000236514, ENSG00000250622, ENSG00000243225, ITCH, TRPV3, SLC2A5, SLC47A1, ERCC2,
BCORL1, P2RX6, NEMP1, MYOZ1, GFRA2, CRNKL1, TMPO-AS1, AC106864.1, SARDH, SLC17A9, LCORL, IRS1, FAM193A, EDC3, NES, EZH1, SPTB, DYNLT1, PAX3, PCAT7, PRAC2, TTLL13, SERP1, LINC01970, TRMT10B,
RNU6-8, SNRPA, MEX3A, PDHB, AC126175.2, ARL6IP6, ENSG00000272525, CCDC42, FAU, TSPEAR-AS1, NEIL1, ACAT1, RBM26, ENSG00000272822, MDS2, GAN, IFT43, ENSG00000259763, HELLS, AC034102.3, EFL1, ETFRF1, ENSG00000277427, CSF1, IQUB,
UNC80, ENSG00000242073, KANSL2, FTH1, AC125613.1, SENP5, SSTR2, ENSG00000279257, DGKZ, UBXN2B, ENSG00000279063, FRYL, ZNF8-DT, POLR2G, SPIN2B, SNX18, ENSG00000249494, ENSG00000260101, CLN5, FAM151B-DT, ABCA17P, SNHG7, RIMKLB, ELF3, ARFGEF3,
BTN2A3P, ZDHHC18, NUP58, PMPCA, PREX1, AC103564.1, COL27A1, JOSD1, ROCK1, OSGEPL1-AS1, ENSG00000235102, ACTA2, NCAPG2, ETF1, RGS4, RNA5SP492, SULF2, SOCS6, PAX6, NSFL1C, ZNF724, RNVU1-34, SLC9A3-OT1, PATE2, ENSG00000248861,
ENSG00000227702, FERMT2, ZFAND2A-DT, TENT4B, LINC01864, OLFML2B, PRDM16, UBE2K, HSPA14, RAB1B, NXT2, CARS1, VKORC1, PRKCG, PRMT6, SETD1B, CCDC121, SRGAP2, SNAP23P1, CPSF1, VCP, CDH3, SEPTIN11, FASN, ERCC8,
ENSG00000267121, EPS15L1, ZBTB12, CLBA1, ENSG00000258128, GZF1, LRIG3-DT, SLC40A1, AC069148.1, RBM41, NUBP2, LOC124904963, RNA5SP463, WSB2, ELL3, ENSG00000273299, ENSG00000236269, PATL1, MACROH2A2, HEY2, TOPBP1, CYP4F44P, ZNF174, ENSG00000278404, FGD5-AS1,
AC022164.1, ZNF385D-AS1, AC125494.1, RAD54L2, LCN2, DDO, ENSG00000258633, CDK5RAP3, SLC8B1, MAK16, ENSG00000253320, ARMCX5, AC079790.1, LRRC40, TBC1D8, EOGT, DCTN1, AC015853.2, PDK3, HLA-E, PFN1, ST20, GTPBP6, ANKS6, LSR,
AC117394.2, MBLAC2, TSPYL4, LOC107984851, TTC23L, PLTP, ARHGAP33, ENSG00000279430, DSP, PALB2, TSLIG1, LOC100506405, ALKBH4, RAMACL, BNIP1, SAXO2, PIN1-DT, BBS1, ZNF513, FBXO9, ENSG00000260282, AL136172.1, TRIM23, PPP1R11, DDI2,
ENSG00000273998, VN2R10P, USP43, ANKRD36B, EPN2-AS1, GRHL3, BBS7, ZNF165, NUCB1, LINC00870, HSPA9, EFHC1, MYO1B, TRIP13, SLC30A5, AFTPH, SREBF1, CACHD1, PTHLH, SUOX, LINC00885, ENSG00000254638, H1-9P, ZBTB16, DNAJA4-DT,
L3MBTL2, FAM111B, YAE1-DT, SYP, STARD5, CLIC3, ATP5F1A, CORO2B, ARHGDIB, GLMP, PIK3R2, SNORD54, ZNF606, AC090607.5, GALNT17, KRTAP2-3, RRM2B, AC008763.1, SLC7A7, TPM4, SDK1, UHRF1, AC109322.1, FANCG, ST3GAL1

Factor: GABPA (GA binding protein transcription factor subunit alpha)
